Set: GOMF_ESTROGEN_16_ALPHA_HYDROXYLASE_ACTIVITY
Species: Mus musculus
Database: MSigDB 2026.2.Mm, GO molecular function
Description: estrogen 16-alpha-hydroxylase activity
Exact source: GO:0101020

Members (19):
Cyp1a1, Cyp1a2, Cyp1b1, Cyp2c37, Cyp2c40, Cyp2c50, Cyp2c54, Cyp2c65, Cyp2c66, Cyp2c67, Cyp2c68, Cyp2c69, Cyp3a11, Cyp3a13, Cyp3a16, Cyp3a25, Cyp3a41a, Cyp3a44, Cyp3a59
